Organism: Macaca mulatta
Source: Gene Ontology annotations
Aspect: cellular component
Evidence codes: IBA biological aspect of ancestor; IEA electronic annotation

Genes annotated directly (3):
- CENPI (centromere protein I): part of, IBA; IEA
- CENPM (centromere protein M): part of, IBA; IEA
- CENPQ (centromere protein Q): part of, IBA; IEA

Genes annotated directly: part of, IEA (11):
- CENPN (centromere protein N)
- CENPP (centromere protein P)
- CENPH (centromere protein H)
- CENPU (centromere protein U)
- CENPO (centromere protein O)
- CENPL (centromere protein L)
- CENPC (centromere protein C)
- ORC2 (origin recognition complex subunit 2)
- CENPK (centromere protein K)
- CENPW (centromere protein W)
- CENPT (centromere protein T)

GO term: inner kinetochore
The region of a kinetochore closest to centromeric DNA which contains many CENP proteins organized in various subcomplexes including CENP-C, CENP-LN, CENP-HIKM, CENP-OPQUR and CENP-TWSX, but excluding the CENP-A containing heterochromatin.
Identifier: GO:0000939
Synonyms: condensed chromosome inner kinetochore; condensed nuclear chromosome inner kinetochore; inner kinetochore of condensed chromosome; inner kinetochore of condensed nuclear chromosome
Parent terms: is a protein-containing complex; part of kinetochore
Child terms with annotated genes: Mis6-Sim4 complex (1)
